Mammary-basal cell
Homo sapiens, Harmonizome dataset Tabula Sapiens Gene-Cell Associations

basal cell from mammary associated with CL_0000646 (Tabula Sapiens)

Set type: cell type
Association: gene-cell type associations by differential expression of gene across cell types
Measurement: gene expression by RNA-seq

Genes (100):
OXTR, MRGPRX3, ITGA10, FBXO32, MT2A, KRT17, HES7, FBXO2, OR9H1, MT1X, MIA, PDLIM4, PDGFA, KRT86, DST, TMEM61, MYLK, ITGA2, STAC2, NFASC, IL17RD, ENTPD2, DLK2, TES, IRX1,
SH2D5, BCAR3, DOK5, ARK2C, IFFO2, SLC35F3, PDE1C, ACTN1, MT1E, IL4R, GPM6B, FHL2, SYNM, PAWR, SLC39A14, COL8A2, THSD7B, OR2L13, RAB40A, PSG4, PPM1N, ZNF670, PPM1J, CDK18, PPP1R13L,
AKAP1, GOLGA7B, CHI3L1, CAV2, LY6K, PGF, THUMPD2, IRX2, TRABD2B, SEC14L2, PLEKHA4, SIX4, ASNS, STC2, MGME1, SPHK1, NKD2, ABCC3, STMN3, MINK1, HTR2A, MAOB, EHD3, ITGA3, FGF1,
GALNT3, YBX3, TRIM17, GALNT14, ERRFI1, ACTG2, TCEAL6, MTHFD2, MPZL1, TNS4, KDSR, MXI1, PIK3R1, LAYN, SLMAP, PPP1R3C, KCNMB1, RBBP8, FRMD6, NNMT, FZD7, MET, PSD2, HOXA4, NETO2
